Organism: Mus musculus
Source: miEAA, miRTarBase mature

microRNAs (9):
mmu-miR-1956, mmu-miR-199a-5p, mmu-miR-344d-3p, mmu-miR-344e-3p, mmu-miR-409-3p, mmu-miR-410-3p, mmu-miR-5124a, mmu-miR-743a-3p, mmu-miR-743b-3p

microRNA set: Akna
